Organism: Homo sapiens
Source: Gene Ontology annotations
Aspect: biological process
Evidence codes: IBA biological aspect of ancestor; IEA electronic annotation; ISS sequence or structural similarity; NAS non-traceable author statement

Genes annotated directly (5):
- CELSR1 (cadherin EGF LAG seven-pass G-type receptor 1): involved in, ISS
- FUZ: involved in, NAS PMID:27158779; ISS
- INTU: involved in, NAS PMID:27158779; IEA
- VANGL2: involved in, ISS; IBA; IEA
- WDPCP: involved in, NAS PMID:27158779

Complexes and other annotated entities (1):
- CPLANE complex: involved in, NAS PMID:27158779

Further genes annotated to more specific terms (4):
BRSK1 BRSK2 PAFAH1B1 WDR1

GO term: establishment of planar polarity
Coordinated organization of groups of cells in the plane of an epithelium, such that they all orient to similar coordinates.
Identifier: GO:0001736
Parent terms: is a establishment of tissue polarity; part of morphogenesis of a polarized epithelium
Child terms with annotated genes: establishment of planar polarity of follicular epithelium (1); establishment of planar polarity of embryonic epithelium (2); establishment of body hair or bristle planar orientation (1); microtubule cytoskeleton organization involved in establishment of planar polarity (3); protein localization involved in establishment of planar polarity (1)
